# ventral cord neuron

Organism: Caenorhabditis elegans
Source: WormBase anatomy annotations
Further genes annotated only to more specific terms: 2007

neuron with cell body associated with the ventral nerve cord.

Genes expressed here (272):
- mec-15: WBPaper00042163; WBPaper00059745
- pnc-1: WBPaper00045161
- lin-29: partial, WBPaper00003403
- angl-1: WBPaper00050558
- pcdr-1: WBPaper00056127
- gab-1: WBPaper00040420
- sem-4: partial, WBPaper00004300
- acr-18: partial, WBPaper00042229
- gpa-12: WBPaper00006266 | partial, WBPaper00006266
- srj-13: WBPaper00053510
- glp-1: WBPaper00041920 | partial, WBPaper00031997
- lev-1: partial, WBPaper00024530
- daf-4: WBPaper00004282
- rhy-1: WBPaper00028496
- unc-18: WBPaper00001821; WBPaper00028400
- ser-1: WBPaper00028900
- unc-62: WBPaper00042092; WBPaper00042262 | uncertain, WBPaper00042262
- pqe-1: WBPaper00044613
- nlp-7: WBPaper00003915; WBPaper00004975
- C33D9.6: WBPaper00042170
- nmy-2: WBPaper00051142
- pef-1: WBPaper00004766
- adr-1: WBPaper00059585
- tba-9: WBPaper00036195
- avr-14: WBPaper00003954; WBPaper00047129
- sfrp-1: WBPaper00038522
- tiam-1 (DH domain-containing protein): WBPaper00041074
- daf-1: WBPaper00004282
- nlp-3: WBPaper00004975
- ins-18: WBPaper00004623
- plr-1: partial, WBPaper00046126
- klp-4: WBPaper00006525; WBPaper00041360
- let-60: partial, WBPaper00003049
- acr-8: WBPaper00025218
- set-2: WBPaper00060014
- ttx-7: WBPaper00028886
- ins-4 (putative insulin-like peptide beta-type 1): WBPaper00042400
- egl-8: WBPaper00003742
- cdk-4: WBPaper00003752
- lgc-37: WBPaper00040420
- npr-3: WBPaper00006132
- puf-8: WBPaper00028346
- ptps-1: WBPaper00044605
- dgk-1: WBPaper00006525; WBPaper00003697
- lin-12 (lin-12/Notch intracellular domain): WBPaper00041920
- lect-2 (Leukocyte cell-derived chemotaxin-2 homolog): WBPaper00050252
- ret-1: WBPaper00050392
- smp-1: partial, WBPaper00025240
- ags-3: WBPaper00006194
- unc-86: partial, WBPaper00042262
- sgk-1: WBPaper00013413
- ida-1: WBPaper00004433
- tbc-8 (Rab GTPase-activating protein tbc-8): WBPaper00006525; WBPaper00041154
- egl-46: WBPaper00006247 | partial, WBPaper00004624
- asic-1: WBPaper00064563
- sel-10: partial, WBPaper00030844
- glb-1 (Globin-like protein): uncertain, WBPaper00032254
- dop-3: WBPaper00024527; WBPaper00059744
- scrm-3: WBPaper00006525; WBPaper00030839
- cwn-2: WBPaper00037046 | partial, WBPaper00028436
- daf-12: WBPaper00004181
- pfk-1.1 (ATP-dependent 6-phosphofructokinase 1): WBPaper00005281
- scyl-1: WBPaper00059585
- gnrr-1: WBPaper00034649
- hrpu-2: WBPaper00053447
- lag-2: WBPaper00038408
- aakg-5: WBPaper00044832
- uev-1: WBPaper00037956
- cct-1 (T-complex protein 1 subunit alpha): WBPaper00002985
- fmi-1 (Cadherin EGF LAG seven-pass G-type receptor fmi-1): WBPaper00037648
- skat-1: WBPaper00044433
- ifa-3: WBPaper00004761
- egl-3: WBPaper00004977; WBPaper00006525
- tmc-1: WBPaper00040449; WBPaper00046467
- rig-6: WBPaper00041705
- dop-1: WBPaper00024527; WBPaper00041132; WBPaper00059744
- sdn-1: WBPaper00026825
- plc-1: WBPaper00043994
- unc-30: partial, WBPaper00029055
- nhr-64: WBPaper00006412
- dmd-6: WBPaper00042262
- F23H11.4: WBPaper00026667
- mig-10: WBPaper00044874
- unc-1: WBPaper00003828; WBPaper00030879
- rab-5: WBPaper00036408
- ddr-2: WBPaper00006525 | partial, WBPaper00041722
- cpx-1: WBPaper00037987; WBPaper00037990
- ndk-1: WBPaper00006525; WBPaper00043986
- fos-1: WBPaper00029055
- clec-38: WBPaper00031828
- acr-15: WBPaper00028761
- sca-1: WBPaper00004551
- lin-39 (Homeobox protein lin-39): WBPaper00027035; WBPaper00037946 | partial, WBPaper00027690
- egl-19: WBPaper00006525; WBPaper00002912
- acc-1: partial, WBPaper00049020
- npr-1: WBPaper00003187
- ceh-13: WBPaper00003508; WBPaper00005094
- baz-2: WBPaper00003499; WBPaper00003997
- nlp-11: WBPaper00004975
- kal-1: WBPaper00004727; WBPaper00005236
- lgg-1: WBPaper00006525; WBPaper00029139
- xnp-1: WBPaper00006525; WBPaper00024322
- hlh-17: partial, WBPaper00031917
- nkb-1: WBPaper00044287
- ubq-2: WBPaper00002284
- tom-1 (Lethal giant larvae homologue 2 domain-containing protein;V-SNARE coiled-coil homology domain-containing protein): WBPaper00026714
- unc-2: WBPaper00006005
- mbl-1: WBPaper00057064
- wdr-5.1: WBPaper00032309
- lin-14: WBPaper00001137
- cfi-1: uncertain, WBPaper00005226
- lin-36: WBPaper00003632
- sel-8 (Protein lag-3): WBPaper00004207
- elt-1: WBPaper00042315
- phip-1: WBPaper00005634
- kvs-1: WBPaper00005801
- ckr-1: WBPaper00062494 | partial, WBPaper00062141
- kcc-2: WBPaper00035082
- daf-3 (Smad protein daf-3): WBPaper00002915
- rgs-2: WBPaper00004281
- cysl-1: WBPaper00040881
- ced-1: WBPaper00004503
- kcnl-2: WBPaper00044193
- hpo-30: WBPaper00054789
- dsh-1: WBPaper00006525; WBPaper00040178
- unc-129: WBPaper00006525; WBPaper00027076
- aakg-4: WBPaper00044832
- uev-3: WBPaper00036408
- swsn-4: WBPaper00049661
- daf-19: uncertain, WBPaper00042262
- let-418: WBPaper00004491
- kcnl-1: WBPaper00061002
- cyn-16: WBPaper00005232
- enu-3.1: partial, WBPaper00038105
- lis-1: WBPaper00028525
- egl-21 (Carboxypeptidase E): WBPaper00005776 | partial, WBPaper00005776
- nra-1: WBPaper00026635
- unc-4: WBPaper00004594; WBPaper00006176
- phaf-1: WBPaper00066888
- paqr-2: WBPaper00006525; WBPaper00039827
- let-7: WBPaper00042278
- rpm-1: WBPaper00006525; WBPaper00031651; WBPaper00045474
- unc-71: partial, WBPaper00005955 | uncertain, WBPaper00005955
- daf-41: WBPaper00006525; WBPaper00046600
- memo-1: WBPaper00050656
- grk-2: WBPaper00013467
- ser-2: partial, WBPaper00042221
- mua-6: WBPaper00005492
- pan-1: WBPaper00061377
- dyb-1 (Dystrobrevin-1): WBPaper00040459
- nlp-14: WBPaper00004975; WBPaper00003915; WBPaper00042229
- lgc-57: partial, WBPaper00015370
- unc-59: WBPaper00006087
- smi-1: WBPaper00028478
- unc-103: WBPaper00031038 | partial, WBPaper00005799
- rsu-1: WBPaper00049718 | partial, WBPaper00049718
- unc-55: WBPaper00003317
- unc-32: WBPaper00004601; WBPaper00004842
- inx-10: WBPaper00005286
- lin-11: WBPaper00005954; WBPaper00032298
- sop-3: WBPaper00004616
- cyd-1: WBPaper00003752
- abi-1: partial, WBPaper00032514
- nlp-9: WBPaper00003915; WBPaper00004975
- cam-1: WBPaper00031110
- dre-1: WBPaper00029151
- twk-46: WBPaper00006525 | partial, WBPaper00045974
- nrx-1: WBPaper00046868
- unc-77: WBPaper00006525; WBPaper00030757; WBPaper00031592
- ser-6: partial, WBPaper00040457
- cdh-4: WBPaper00031584
- ceh-6: WBPaper00004617
- unc-61: WBPaper00006087 | uncertain, WBPaper00006087
- usp-46: WBPaper00038120
- bar-1: partial, WBPaper00024331
- parg-1: WBPaper00028953
- aak-2: WBPaper00031692
- nefr-1: WBPaper00058719
- unc-50: WBPaper00031010
- ins-21: WBPaper00004623
- lgc-46: WBPaper00050949
- gbas-1 (G-protein alpha subunit activating protein gbas-1): WBPaper00048975
- unc-108: WBPaper00031498
- lron-9: WBPaper00040470
- ceh-20: WBPaper00025016; WBPaper00035102
- plx-1: WBPaper00005257
- eat-6: WBPaper00036216
- ceh-38: uncertain, WBPaper00029055
- feh-1: WBPaper00005169
- tax-6: WBPaper00006525; WBPaper00026635
- grd-7: WBPaper00003717
- mec-9 (Kunitz/Bovine pancreatic trypsin inhibitor domain protein): partial, WBPaper00002379
- lnp-1: WBPaper00031526
- egl-4: WBPaper00005621; WBPaper00005774 | partial, WBPaper00004562
- srh-100: uncertain, WBPaper00053510
- mod-1 (Serotonin-gated chloride channel mod-1): WBPaper00032881; WBPaper00041535 | partial, WBPaper00004415; WBPaper00040967
- unc-9: WBPaper00030879
- hlh-13: WBPaper00045920; WBPaper00045923
- unc-53: WBPaper00032514
- acr-14: WBPaper00025141
- egl-20: WBPaper00055028
- prkl-1: WBPaper00051142
- gpn-1: WBPaper00027618
- sax-3: WBPaper00051142
- mnm-2: WBPaper00031067
- rhgf-1: WBPaper00006266
- sad-1: WBPaper00006525; WBPaper00045350; WBPaper00057064
- tsp-7: WBPaper00025141; WBPaper00030839
- vab-15: WBPaper00004685
- nlg-1: WBPaper00006525; WBPaper00046504
- tba-1: WBPaper00002176
- mdl-1: WBPaper00003190; WBPaper00037946
- unc-7: WBPaper00005286; WBPaper00033138; WBPaper00047129 | partial, WBPaper00047129
- mab-5: WBPaper00037946
- nud-2: WBPaper00028525
- slo-2: WBPaper00003795; WBPaper00006525
- unc-79: WBPaper00030757
- gcy-28: WBPaper00027174
- rep-1: WBPaper00032402
- lin-41: WBPaper00042278
- apl-1: WBPaper00037623 | partial, WBPaper00038128 | uncertain, WBPaper00031506
- bam-2: partial, WBPaper00006123
- acr-12: WBPaper00026635
- ppm-1.A (Protein phosphatase ppm-1.A): WBPaper00006525; WBPaper00040220
- vab-23: partial, WBPaper00040292
- unc-29: partial, WBPaper00038246
- mec-12: WBPaper00006525; WBPaper00030839
- ckr-2: WBPaper00062141
- tba-2: WBPaper00001859
- exc-7: WBPaper00058767 | uncertain, WBPaper00003609
- atg-13: WBPaper00005281
- bec-1: WBPaper00006525; WBPaper00029139
- pak-1 (Serine/threonine-protein kinase pak-1): WBPaper00041589
- mom-2: WBPaper00024383; WBPaper00028436; WBPaper00043969
- ddr-1 (Discoidin domain-containing receptor A): WBPaper00041722
- zag-1 (Zinc finger E-box-binding homeobox protein zag-1): WBPaper00006525; WBPaper00006104
- fozi-1: partial, WBPaper00028855
- pag-3: WBPaper00002800
- hsp-16.21: partial, WBPaper00005740
- svh-5: WBPaper00006525; WBPaper00004512
- bli-4 (Endoprotease bli-4): WBPaper00002160
- dip-2 (AMP-dependent synthetase/ligase domain-containing protein;DMAP1-binding domain-containing protein): WBPaper00055562
- nkcc-1: WBPaper00046386
- syx-2: partial, WBPaper00011049
- eor-1: WBPaper00037946
- tba-8: WBPaper00002319
- nlp-15 (Neuropeptide-Like Protein): WBPaper00003915; WBPaper00004975
- egl-30: WBPaper00003742
- unc-41: WBPaper00006525; WBPaper00041308
- cwn-1: WBPaper00028436; WBPaper00043969
- rsbp-1: WBPaper00035489; WBPaper00041132
- mctp-1: WBPaper00059962
- unc-42: WBPaper00003555
- vang-1: WBPaper00040178; WBPaper00051142 | partial, WBPaper00032129
- mig-13: WBPaper00003594; WBPaper00030839
- mec-6: WBPaper00005591
- pry-1: WBPaper00005278; WBPaper00044857; WBPaper00060779
- unc-80: WBPaper00031592
- sma-9: WBPaper00006346
- cnd-1: partial, WBPaper00004409
- unc-26: WBPaper00006525; WBPaper00006213
- pes-7: WBPaper00001752; WBPaper00006525
- nca-2: WBPaper00030757
- npr-6: partial, WBPaper00045974
- glb-18: WBPaper00006525; WBPaper00032254
- gar-2 (G-protein coupled receptors family 1 profile domain-containing protein;Muscarinic acetylcholine receptor gar-2): partial, WBPaper00004388
- nck-1: WBPaper00006525 | partial, WBPaper00032514
- unc-16: WBPaper00005014
- acy-2: partial, WBPaper00003207
- ins-11: WBPaper00004623
- blmp-1: WBPaper00037946
- madd-4: WBPaper00006525; WBPaper00040335

Genes expressed here (4):
syg-1, rig-4, mct-4, unc-17

Genes expressed here: WBPaper00006525 (334):
nnt-1, sdhb-1, frm-2, T24H10.1, rab-30, rsp-3, pat-2, rpl-32, cap-1, Y54G11A.7, klp-13, rskn-2, stau-1, cmk-1, clh-6, W09C5.1, Y40B1B.7, K09A9.6, C50D2.2, ZC506.1, apb-1, rpn-3, nob-1, daf-31, rgs-1,
apm-3, C17H11.6, dys-1, sym-4, tag-52, rps-29, hpo-11, arf-1, lin-24, metl-1, cyk-4, acr-5, frl-1, ife-4, prps-1, lurp-1, srab-4, ZK287.1, ptr-5, ZC13.1, erd-2.1, C29H12.2, taf-5, ZK792.1, mrp-6,
R11.3, lrp-2, dyn-1, siah-1, ttyh-1, pptr-2, tbc-11, snb-1, got-1.2, srgp-1, soap-1, F35A5.8, atg-18, dlc-1, nhl-2, sir-2.2, ZK829.7, Y105E8A.1, Y75B8A.7, F34H10.4, cdc-25.2, dnj-9, eak-7, srb-16, del-1,
atg-2, wwp-1, tes-1, snf-11, twk-6, tent-5, C30F12.2, C35D10.12, cnnm-3, rtfo-1, Y48C3A.1, ldh-1, eif-2gamma, haly-1, paa-1, R07G3.8, rpl-12, cca-1, Y54F10AL.1, rpt-3, ogdh-1, isp-1, R02F2.1, mdt-15, vha-16,
Y47G6A.7, usp-39, srab-14, cash-1, aagr-3, smo-1, T22D1.3, ceh-88, swsn-7, amph-1, vha-15, hlh-30, snr-5, R53.5, sdha-1, hrg-13, yop-1, aldo-1, ceh-74, let-19, srbc-58, hosl-1, pld-1, erp-44.1, let-92,
T28D9.1, cest-31, rps-23, vdac-1, hmg-11, phac-1, arr-1, efhd-1, unc-63, sahd-1, ZK1067.4, dsh-2, rap-2, tbc-16, lhpp-1, ttc-4, klp-20, C18F10.7, ric-4, rpl-19, his-71, ham-3, rund-1, arl-8, unc-43,
kdin-1, soc-2, cox-11, cul-5, vps-36, F53B1.2, vps-32.2, pad-1, cbpl-1, djr-1.2, hex-1, M106.3, smk-1, tli-1, denn-4, rab-1, octr-1, W01A11.1, ntl-2.1, mfsd-6, F33H2.3, slc-25A37, tag-196, rnr-1, nhx-8,
prel-1, unc-57, maea-1, rpy-1, vig-1, bcat-1, M03E7.1, copd-1, Y57G11C.20, serp-1.1, gpa-7, pptr-1, pkn-1, nol-6, hel-1, kel-3, add-1, casy-1, arl-1, oig-1, kin-19, mig-38, fdx-2, T05H10.1, crh-2,
fubl-1, gtf-2H4, unc-104, T28D6.4, cls-1, tkr-3, ppk-1, aman-1, dhhc-4, wdr-23, srab-12, ipla-6, stn-1, R02E12.4, dog-1, eif-1, vps-32.1, gid-8, Y71F9AL.9, rga-6, scd-2, nspd-9, acl-8, vps-52, unc-116,
gpdh-2, prmt-1, F56C9.10, klc-2, rsp-1, ddx-17, ppk-2, pbrm-1, gcc-1, cnx-1, dnc-5, eif-2Bepsilon, kin-1, pamn-1, tbc-10, rpl-28, Y73E7A.3, pgp-2, lmtr-2, dgk-4, dlat-1, F53E4.1, tbc-18, rab-6.2, E02D9.1,
ampd-1, eif-3.L, nas-39, nra-4, erfa-3, mai-2, F37H8.5, eat-17, cwc-15, bltp-2, F36D4.5, cdgs-1, uig-1, rpl-7A, unc-70, cts-1, F35D11.3, ceh-48, nmt-1, nhr-17, pqbp-1.1, pde-2, gly-12, anat-1, miz-1,
rgs-9, unc-13, aat-1, T04B8.5, nte-1, C08B6.8, plp-1, asna-1, mstr-1, tre-2, Y102A11A.2, vps-37, hinf-1, tsg-101, D2007.2, fath-1, ostd-1, rps-15A, zig-4, gsp-2, pxd-1, gid-1, cct-7, nssp-7, atp-2,
C03A3.2, uaf-2, pinn-1, bltp-3B, peli-1, pabp-2, myrf-1, unc-73, rrf-3, F26A1.7, snt-4, Y32H12A.8, abts-1, unc-44, bris-1, stdh-1, sftb-2, rsp-8, enol-1, syf-1, Y73F8A.5, mec-5, T10B11.6, lin-10, npp-19,
flp-18, uggt-1, mfb-1, srsx-30, lin-13, spg-20, C09E9.1, pnk-4, shc-1

Genes expressed here: WBPaper00030839 (7):
abl-1, C01G6.4, F08G12.1, mig-1, otub-1, ppk-3, twk-30

Genes expressed here: WBPaper00032254 (20):
- glb-23 (Globin domain-containing protein)
- glb-30 (Globin domain-containing protein)
- glb-20 (GLOBIN domain-containing protein)
- glb-25 (Globin domain-containing protein)
- glb-22 (GLOBIN domain-containing protein;Globin domain-containing protein)
- glb-29 (Globin domain-containing protein)
- glb-17 (Globin domain-containing protein)
- glb-5 (Globin domain-containing protein)
- glb-6 (Globin-like protein 6)
- glb-28 (Globin domain-containing protein)
- glb-10 (Globin domain-containing protein)
- glb-4 (GLOBIN domain-containing protein)
- glb-13 (Globin-related protein glb-13)
- glb-9 (Globin domain-containing protein;Globin-like protein 9)
- glb-33 (G-protein coupled receptors family 1 profile domain-containing protein)
- glb-27 (Globin domain-containing protein)
- glb-32 (Globin domain-containing protein)
- glb-24 (Globin domain-containing protein)
- glb-3 (Globin domain-containing protein)
- glb-21 (Globin domain-containing protein)

Genes expressed here: WBPaper00040449 (6):
acr-21, twk-40, twk-43, twk-7, twk-13, lgc-55

Identifier: WBbt:0005300
Parent terms: is a somatic neuron
Child terms with annotated genes: AS10 (182); AS9 (182); AS8 (169); AS7 (170); AS6 (170); AS5 (171); AS4 (170); AS3 (205); AS2 (205); VD11 (166); VD10 (165); VD9 (165); VD8 (165); VD7 (176); VD6 (177); VD5 (177); VD4 (176); VD3 (176); VB11 (312); VB10 (312); VB9 (417); VB8 (417); VB7 (418); VB6 (417); VB5 (419); VB4 (419); VB3 (426); VA11 (351); VA10 (346); VA9 (163); VA8 (201); DD5 (421); DD4 (421); DD3 (382); DD2 (381); DB7 (790); DB6 (789); DB5 (791); DB4 (790); DB3 (790); DA7 (696); VA7 (201); DA6 (695); VA6 (201); DA5 (675); VA5 (201); DA4 (676); VA4 (365); DA3 (744); VA3 (447); DA2 (674); VA2 (366); VC neuron (1099); CP neuron (214); CA neuron (5)
